Organism: Homo sapiens
Source: ChEA3 tissue library, upper GI
Content: genes co-expressed with the factor in samples of this tissue

Co-expressed genes (300):
RTP4, TMEM132C, RP11-56B16.2, DNM1P34, ST13P21, ARMC12, CTD-2213F21.1, PPP1R2P4, RLBP1, C9, GLUD1P3, OR7E104P, PCNX1, RANBP6, RP11-228M15.1, RPS2P4, EGFLAM, DST, LRRC45, RPS3AP42, COLQ, EIF4A1P2, TRPC4, NSD1, EXOC8,
RP11-486G15.1, EVC, CDH19, MDN1, ADGRF3, ZNF256, MYCN, ARHGEF1, LMTK1, CIC, MPZ, RP11-638L3.4, ATP1A2, SBNO1, AC027612.3, ANKRD27, RIMBP3, FBLN2, TIPE3, THAP10, PSD3, SNX16, NCOA2, DDX17, USP34,
EIF4B, TOP2B, WNK1, ADGRG6, RBL1, RIMBP3B, MRGPRF, SMG1, PTPDC1, VPS13C, CTNND1, DYNC1H1, HERC2, PICK1, DOCK1, VCL, OGA, RP1-37M3.8, TMEM121B, ZNF717, NPM1P6, HUWE1, SPTAN1, FAP, OLFML2A,
ATP11B, FAT3, TLE3, AMBRA1, ATE1, SNX30, RP11-83A24.1, FAT1, TAS2R19, LRRC37A17P, RP11-463D19.2, BIVM-ERCC5, ALDH18A1, UNC13B, AP004289.2, ZNF460, SNX19, PRADC1, AHNAK, NACA2, SPG11, TASOR, RPS4XP1, SPTBN1, RANP4,
PCDHGB7, MACF1, H3C2, MATN1, STK11IP, PTGER3, RPL27AP, TERF1P4, LIN7B, LYST, FAR2, VPS13B, RP11-311B14.1, PLCG2, ZNF417, BLTP2, BIRC6, YY1, DNAJC13, FCF1P6, RP11-382A20.3, AC016909.2, RPL7AP28, AFF4, RP11-433A19.2,
RPL7P38, OCA2, HECTD4, INTS4, RC3H2, AC005722.4, PRAMEF19, MAPK6P2, MED13L, HECTD1, COL4A1, VPS13D, MEGF10, ZFC3H1, TRMU, TAS2R20, PLSCR2, GOT1L1, USP9Y, TAS2R31, TMEM50B, MYCBP2, ST3GAL6, TAS2R3, DDB1,
EPRS1, CTNNB1, MTCYBP12, GPR52, RP5-1065J22.2, ARPP19, ZNF521, CANX, CTB-78O21.1, ADAMTS15, IFNK, HERC1, ELK4, PANK3, RNF169, UTP18, RP11-874G11.1, ACACA, RPL7AP26, SNRPGP18, INPP4B, ATG9A, GOLGA8T, SLC23A1, SLC35F6,
MTRNR2L8, AKAP13, LNPEP, CHD8, NEURL3, UBR4, EFNB2, AC006014.8, APPL2, SEL1L2, PRKAB2, PAICSP1, IDE, NPIPB7, AMFR, RP11-578O24.2, RPL7P53, TXNDC16, AGO1, CDC42BPA, ARHGAP20, LAMC1, DMD, SLC39A8, FOXL2,
VN2R3P, SS18, CFAP53P1, GPD1L, RP11-312A15.3, SYT10, MYORG, RP11-925D8.1, RFX5, SEC24A, MED9, TENM3, LRRTM4, TGOLN2, PRKDC, SHLD2P2, LGI1, POLR1A, ARHGEF11, QRSL1P3, H4C6, PCDHGC5, CYP4F30P, SETX, ASB12,
COBLL1, SBF1, SNX8, VAV1, CTD-2540L5.9, SLC38A1, EXTL3, CMPK1, CUL9, PHF6, PARP4, NID2, BLTP1, HDLBP, EXOC5, AC019070.1, RP11-603K19.1, RP11-271K11.5, DDX3X, PCDHGA11, ARID2, ABLIM1, GYG2, MS4A5, RIMBP3C,
PRDM4, UBE2G1, DLG5, PDIA4, NCKAP1, GARIN6, B4GALNT2, TMEM14EP, CYTH3, CDR2L, BTK, KCNC4, SCN9A, H4C4, LRP1, PCDHGA12, UNC80, PSMD12, PARD3, BRWD1, CRYBG3, CGNL1, RP11-575G13.2, IGF2R, RP11-712B9.6,
SCN8A, AC006994.1, TAF5L, C1orf159, PHACTR2P1, MARK4, PPP1R17, CTAGE15, EIF4G2, CADM2, ATL3, ATP2B4, HIPK1, SYN3, KPNA4, LONRF1, MIA3, PCDHGC4, PRPS1, LMTK2, SMIM5, DOCK9, TMEM201, ITGA1, RP11-488L18.4

Transcription factor: ZNF81 (zinc finger protein 81)
